# Antley-Bixler syndrome with disordered steroidogenesis

Organism: Rattus norvegicus
Source: Rat Genome Database disease ontology annotations
Evidence codes: ISO sequence orthology

An Antley-Bixler syndrome that is characterized at birth or prenatally by malformations and deformities affecting the majority of the skeleton and other areas of the body with autosomal recessive inheritance of the FGFR2 gene.

Genes annotated directly (2):
- Fgfr2 (fibroblast growth factor receptor 2): ISO from ClinVar PMID:10067911; ISO from ClinVar PMID:10076886
- Por (cytochrome p450 oxidoreductase): ISO from OMIM; ISO from ClinVar PMID:14758361

Identifier: DOID:0050462
Synonyms: ABS1; Antley-Bixler syndrome, autosomal dominant; Antley-Bixler syndrome like phenotype with disordered steroidogenesis; Antley-Bixler Syndrome with Genital Anomalies and Disordered Steroidogenesis; Congenital Adrenal Hyperplasia Due To Apparent Combined P450c17 and P450c21 Deficiency; POR deficiency
Parent terms: is a autosomal recessive disease; is a Antley-Bixler syndrome; is a Urogenital Abnormalities
